# tonic smooth muscle contraction

Organism: Homo sapiens
Source: Harmonizome dataset GO Biological Process Annotations 2025
Set type: biological process
Association: gene-biological process associations from curated gene annotations
Measurement: association by literature curation

A process in which force is generated within tonic smooth muscle tissue, resulting in a change in muscle geometry. Force generation involves a chemo-mechanical energy conversion step that is carried out by the actin/myosin complex activity, which generates force through ATP hydrolysis. In the tonic smooth muscle, the muscle contraction occurs without an ordered sarcomeric structure. Tonic smooth muscle contraction occurs as a sustained continuous contraction. (Gene Ontology, GO_0014820)

Genes (5):
EDN1 EDN2 EDN3 EDNRA MYLK

Link: http://amigo.geneontology.org/amigo/term/GO:0014820
